Viral respiratory infection
Homo sapiens, DisGeNET, all sources

UMLS: C0729531
Class: Disease or Syndrome

Score below 0.1, mostly text-mined (33):
- IFNG (interferon gamma)
- IL6 (interleukin 6)
- IL10 (interleukin 10)
- CRP (C-reactive protein)
- EGFR (epidermal growth factor receptor)
- IFNA1 (interferon alpha 1)
- IFNA13 (interferon alpha 13)
- IL1B (interleukin 1 beta)
- IL17A (interleukin 17A)
- IRF1 (interferon regulatory factor 1)
- KLRB1 (killer cell lectin like receptor B1)
- MECP2 (methyl-CpG binding protein 2)
- MYD88 (MYD88 innate immune signal transduction adaptor)
- PIK3CG (phosphatidylinositol-4,5-bisphosphate 3-kinase catalytic subunit gamma)
- PIN1 (peptidylprolyl cis/trans isomerase, NIMA-interacting 1)
- PPARG (peroxisome proliferator activated receptor gamma)
- CCL2 (C-C motif chemokine ligand 2)
- CCL5 (C-C motif chemokine ligand 5)
- TRIM21 (tripartite motif containing 21)
- NCR1 (natural cytotoxicity triggering receptor 1)
- DUSP10 (dual specificity phosphatase 10)
- REM1 (RRAD and GEM like GTPase 1)
- CLEC2D (C-type lectin domain family 2 member D)
- DUOX2 (dual oxidase 2)
- FOXP3 (forkhead box P3)
- IL17D (interleukin 17D)
- MYDGF (myeloid derived growth factor)
- NLRC4 (NLR family CARD domain containing 4)
- CLEC7A (C-type lectin domain containing 7A)
- RSAD2 (radical S-adenosyl methionine domain containing 2)
- NLRP3 (NLR family pyrin domain containing 3)
- CDHR3 (cadherin related family member 3)
- IL27 (interleukin 27)
